Organism: Homo sapiens
Source: ChEA3, ENCODE ChIP-seq library
Content: genes bound by the factor in one ENCODE ChIP-seq experiment

Putative targets (2118):
ALG1, ZNF207, BCL6, NUDT14, MIR636, CA5BP1, SDHC, ZNF271P, MIPEP, SEC11C, MXD3, OGDHL, CNKSR3, COPS7B, DNAJC16, GALT, PAQR5, ESF1, CSTB, HEBP2, PACC1, TRMT6, EIF4E2, SMG7-AS1, CYB5R1,
MIR4453, EIF2B4, EPB41, FRA10AC1, CAD, MCMBP, TRMT1, ELAC1, PAK2, SAR1B, ATP1A1, LIG3, SUB1, SPAG8, EIF4G1, FRG1, GIGYF2, UBXN1, WDFY1, INTS12, HSCB, RHBDF2, STK17B, EXOSC3, SNHG7,
ATP6V1C1, ARFGEF2, ILF3, OLMALINC, PRKCSH, HAS2-AS1, PIK3R3, RAPGEF3, DNAJC3, GET3, GAPDH, AFG1L, SNRNP48, ARHGEF28, GNAI3, SFR1, GPD1, NAA38, PRELID3A, LACTB2, SNHG20, ING4, DLG1, HADH, CLDN3,
PUS7, STRBP, STK4, BRWD1, VPS37B, PTCD1, BIRC6, NIP7, UBE2V2, UROD, IL17RB, SLC7A5, PWP1, LAPTM4B, SPNS1, HEMK2, BRF2, SEC61A2, PPAN-P2RY11, AHR, BTBD7, TMEM106B, MIR3917, RNMT, ZNF286A,
LIPT1, MRPL34, CHD9, PTGES2, TCEAL3, GLOD4, ATP5ME, DYRK3, ATP6V0D1, RBM19, OGFOD2, BATF3, NR4A3, SBNO2, CRISPLD1, UBE4A, RAB5B, PIP4P2, KLHL20, KIF16B, NOP58, SLC37A4, SYNRG, DNAH7, OLA1,
NAMPT, SKIC3, TUT1, ANGEL1, RNF115, CANX, SLC12A7, HOXA1, RFC4, MAEA, SMAD6, SH3GL1, LINC02381, MRPL48, GSTCD, MTCH2, HOXD1, STX8, SASH1, SNAPC3, CTU2, MYBL1, DDX55, KDM4C, ACTR3B,
POLR3H, APBB3, CCDC69, ARAP1, NOC4L, CCSER1, USHBP1, ZMPSTE24, FGD6, INTS1, GUK1, CALR3, HMOX1, PCLO, DHX38, HOXA6, PLA2G12A, RNF44, IFNLR1, LRWD1, FSD1L, RPL13A, SLC43A1, DHX34, ZNF628,
ZBTB11, ANXA4, AIMP2, ZFP62, YTHDC2, NUP50, TMEM59, HNRNPA1L2, TPRG1L, CHFR, GNAI1, ATF7IP, LNPK, TMEM132A, IGHMBP2, PI4K2B, FEM1B, CLK2, DHX37, PPARGC1A, EPG5, PSME3IP1, TAF10, IP6K1, NDUFAB1,
SYT5, RASEF, EIF1B-AS1, TESK2, CRY1, MFSD11, RPS28, BEND6, POLR3A, GMFB, KLF15, BEX2, RBX1, GEMIN8, TMPRSS4, YAF2, ZNF767P, CAPN7, KIAA0513, PLA2G4C, PLK1, FMR1, GPRASP3, DDX54, GATAD1,
CEP83, SEC14L1, PRKAR1A, PLD3, PYCR2, MCPH1, RRP12, UPF3B, SNX17, AK9, SPTLC1, RPSA, PLCG2, NME1, PDX1, ABCA1, XKR9, SMC3, MICU1, YJU2, ENTPD6, NOL8, SCAF1, LYAR, CYBA,
MRPL21, RAB3IL1, ST3GAL5, MIR4279, DESI2, POT1, POGK, ABHD4, PEX3, TTC4, GAREM2, TMED7, DHX35, DOCK6, ZDHHC17, HNRNPR, DUSP28, LRIG3, RLIM, ZNF771, TMEM42, ZNF740, PIGR, ODF2, GPNMB,
PDCD6IP, HSPBAP1, TDG, NAT10, CIPC, CCDC86, VPS26C, PLA2G6, PCYT2, FAM131A, CHMP2B, UNC93B1, ATF7, UCHL5, MAPK12, JMJD8, VPS18, XTBD1, DUSP15, RPL36AL, SENP6, POLR3D, GPATCH4, CHCHD2, YIPF2,
METAP1D, SCFD2, TMEM222, PIGY, CERS6, THNSL1, RNF7, MAL2, DNAJC25-GNG10, SLC6A15, ANXA6, DPY19L4, HEXA, DNAJB9, ARMC1, EMC8, GAN, ARMCX6, GTF3C2, SLC36A1, XPNPEP1, HOXC10, ANO6, NUP188, IARS1,
MIR3928, UAP1L1, DUSP1, MICAL2, CCND3, DDX10, NAPRT, INTS10, ZNRF3, QSOX1, NCBP2, TAF5L, SLC25A36, CUL9, M6PR, DUSP2, TOR1A, NUDT9, FANCA, TACO1, HRK, HSF2, CPLX3, SOAT1, TATDN1,
MCM8, SPATA12, FOXRED2, THAP5, CKAP5, HNRNPA3, UBA1, ZCCHC3, ZNF552, SLX9, PDE4A, STOML2, RETREG2, VMA21, KLHL12, TPD52, NDUFS3, DNAJC9, CLUH, RAB21, OS9, AMOTL2, SLC25A38, DCTN5, FBXO32,
ACAD9, TP53INP1, MED23, DNASE2, NHLRC3, GTF2E1, FDPS, PSMD6, MRPL16, NRROS, PRKAR1B, WLS, NR1D1, INTS5, SRFBP1, SIRT1, LSM10, CDK20, FKBP15, ABCB6, CCNT1, AMPD2, NOL6, SLC25A33, RASGRF1,
SFXN4, FAM3C, MIEF1, ZNF547, RPL13AP5, RAI14, TAFA4, SPTLC2, ARPC5, PHKG2, ADCK5, BTF3L4, TAF4B, ZNF296, DCAF10, CDC25B, RPIA, SECISBP2, RAB18, ABCF3, OSBP, ZNF594, RAB5A, SEC13, PRDX3,
ALDH4A1, CTSF, RAPGEF6, COX5A, PER1, RPL19, PRELID1, EPCAM, PRPF19, DXO, EIF2B1, HIRIP3, TRAF3IP2-AS1, PRPSAP2, AVL9, MINDY2, HERPUD1, SF3B2, GFM1, CYBRD1, ZDHHC8BP, MAF, LIN52, SLC35B4, SAE1,
NTHL1, ARHGEF3, PRORP, TNFSF13, IGF2R, SLTM, TOMM20, MTMR14, FUNDC2, MUS81, SLC30A6, ERCC6, USPL1, NANP, LRRC8A, STAG1, AGK, TSN, CENPP, DPAGT1, DAD1, PIP4P1, TRIM55, SOCS5, UBE2B,
ZNF280D, GLB1, ST6GAL2, SIAH2, NIFK, SC5D, GNS, RHEB, SORBS1, POC1B, MRPL58, TMEM120A, ALKBH3, EEFSEC, SLC31A2, GAA, INO80B-WBP1, NEU1, TGS1, DBI, LMTK2, COIL, FBXL2, LAS1L, LSS,
GNPDA1, RAB31, UBXN6, ZNF239, ARHGAP12, ZNF549, L2HGDH, ZNF669, RAB22A, IPO13, TMEM41A, DPY19L2P2, HOXB7, SLC25A39, CCDC51, MOAP1, UBE2D2, CTSD, COMMD4, WDR6, PI4KA, TXNL1, EXD2, USP32, RPS7,
MAPK1, RSBN1, DRG2, STMN1, CPEB3, CUL7, SH3BP2, INO80C, CITED2, ZFYVE27, NISCH, TMED2, SULT1C2, EME2, ARL2, MIR632, HOXD11, PLEKHA8P1, TIMM44, COMMD3, MTMR9, SECISBP2L, CDK5RAP2, PNPT1, SRRM3,
SNRPF, RBM28, CLP1, CTIF, RACGAP1, APRT, CEACAM6, WDR81, PDCD6, NUP98, ORAI3, FAABTP, HNRNPM, TMEM102, NSMCE2, CTSB, ADAMTS6, RTTN, KPNA3, NDC1, SLC35A5, PTPDC1, FBXL13, PA2G4, SEC31A,
TXNRD3, VPS26A, RNF185, MSI2, FOXK1, PDIA5, SNIP1, PMM2, HPS3, MRPL24, RASGRP1, COX7A2, FEN1, TCN2, NADK2, IRAK4, INTU, ATG16L1, ABCC13, UGT8, RRS1, ZBTB21, MTHFD2, HMGB2, SMAD1,
FBXW8, NMT2, STX16, CTNS, TOMM5, DIP2B, PRPF39, VMA12, SYT13, MRPL15, COMMD3-BMI1, ACTL8, MRPS34, MIEN1, ETF1, KRT23, CLCN4, FOXM1, ERI1, ELOVL7, MED11, CCDC47, TLE6, MYO9A, MIR22HG,
P2RY2, NPRL3, COA5, HSPE1, CCPG1, ADHFE1, CALHM1, BOLA1, SNX13, GTF2A1, MRPL38, RRAGB, GBA1, RFESD, CCNJ, B3GAT3, HAGHL, DHX33, TXNDC9, LSG1, TEAD1, LRPPRC, MAP1LC3B, PCID2, ACOXL,
OIP5-AS1, CASC3, DOHH, CPSF4, CHAF1A, RPL22L1, ZNF3, CEP192, DNAJB12, DCAF5, NHLRC1, VPS28, MLF1, FAM47E, ARRDC4, RAMAC, VASN, SCAP, MAPRE1, EIF3K, ASCC2, DHX30, RGS9BP, HECTD3, RPL7L1,
DRC4, SUV39H2, MRPL45P2, TPD52L2, DIAPH1, MIR181A2HG, SDHB, BNIP3, IER2, PHF20L1, TAF12, CDK7, EMC1, PDE12, DCAF11, SLC39A11, SGSH, NUP54, RANBP2, ATP6V1E1, TBL1X, THOC1, DMXL2, MAP9, ZNF202,
UBA6-DT, CCDC191, CENPF, ADAMTS17, FBXO22, ABHD8, ELOVL4, ENOPH1, SPG11, HSD11B1L, SRRM1, FAM171B, CDKL2, ST6GALNAC3, CORO7, DMAC2L, NPL, POLR2M, TRAPPC8, HMBS, ZNF507, ADAT2, QTRT2, UBL5, TMEM150A,
EMC3, SUPT3H, SDF4, METTL9, DNAJC12, RHOT2, UTP6, ZNF747, BLOC1S6, GGACT, AKAP1, ENO2, ADK, TMEM126A, PPP2R3C, STAU1, GCHFR, SWAP70, ALKBH2, FOSL2, GEMIN7, RANBP1, LONRF3, CTNNB1, NCOA6,
PEX7, ESYT1, OBI1, PALB2, AMDHD2, GADD45B, ARMC9, SUPT16H, DPH7, LMAN2L, FAHD1, LRRC8D, DDX3X, DFFA, CASD1, GUSB, JMJD4, MRPL30, TBKBP1, ECHDC1, CYB5R5, RNF43, TRPM7, USF2, ANP32B,
RNF181, NOP14, CFL2, FBXO25, ZNF322, FAF1, ZNF706, PCED1A, MTERF2, ULBP2, LZTFL1, SLC3A2, ZBED3, ACTG1, RMND1, GTF3C3, HDHD5-AS1, CAPZA2, WDR7, SLC4A2, TXLNA, AP3D1, MSLNL, C1QTNF2, SPNS2,
PINK1, SDAD1, GABPB1, MAP7, MTMR8, SCAF11, DPP3, G6PC3, TADA1, HSDL1, PUM3, WDR43, ANAPC7, TATDN3, CORO1B, RPS19BP1, RABL3, HOXB4, HTATIP2, CBX6, STAG3, RBM6, RAB32, H6PD, UTP3,
ZNF354B, TMEM169, PRRC2C, CNDP2, ABRAXAS2, MTOR, MIR3175, WRNIP1, RBMXL1, GET4, CD63, ACAP2, SCARB2, VAC14, RGS7, ESCO1, TTC23L, SLC19A2, KIF1A, SLC26A2, CCDC33, DPY19L2, HOTAIRM1, ZNF461, VPS8,
RBM48, CCDC97, ATP6V0A1, BRCA2, ARL8B, WDR75, SPIN2B, ADIPOR2, SCAMP3, SPRYD4, PLBD2, PSMA5, UBA52, NARF, HOXB5, MTG1, LAGE3, DYM, CDC50A, HPS1, TLR2, ZMYND12, TRIM11, PRKAR2B, B4GALT7,
TRMT61A, TSEN2, ALKBH4, KBTBD8, ATG3, GATD1, PHKB, RABAC1, NFIA, BLOC1S1, PWP2, GPATCH3, DIAPH2, RAD23A, TBCB, SLC25A13, KLC4, ADSL, AP5Z1, PTDSS1, NSL1, ZNF512, RLF, TIMM8A, TRIM24,
HOXA5, DYNC1I2, FTO, TOP3B, TMEM14C, SGMS1, SEPTIN3, RRM1, KBTBD4, SYPL2, NACA, UBE4B, DERL3, CSAG1, DNAAF5, PAK1IP1, WDR45B, EML4, EIF4A3, VGLL4, MANBA, HIRA, FBXO33, SMNDC1, SLC9A8,
PNMA3, PNKP, ZNF581, XRN2, SMG8, ACSF3, PCM1, SLC71A1, WDR11, PRPF3, BNC2, RNF145, ZNF485, SCRN2, MTSS2, EFTUD2, BNIP3L, LCORL, KLHDC3, MRPL40, BOP1, ZNF837, ATRN, ZNF292, WWC2,
MRM3, NAGPA, ETV3, COX4I1, UBE3B, DNAH14, TEFM, CABIN1, MARS2, DDX1, CLDN11, ABCA15P, TRMT112, ZNF225, IST1, ESYT3, ZBTB24, NR3C2, ATM, LRCH3, WSB2, ZNF815P, LPXN, MYL12A, TPP1,
TMEM126B, IFI35, WDR17, MOB3A, MAML3, DMAP1, CNPY2, HECA, COX16, RNF19A, VAPA, FRMD8, SUMF1, MUC20, DRC9, NPC2, HOXA11, MITD1, FAM168B, PCOTH, LRRC56, LAP3, ZNF593, PECR, NLE1,
NMNAT1, AP4M1, OAZ1, SURF6, COMMD8, HACE1, C2CD4A, LMLN, DIS3L2, SNX16, SLC25A16, ZNF280A, CLCN7, WASHC4, NUS1, OPA3, ACCS, DDX39A, TEF, HOXC9, TOLLIP, TMEM129, KCNG1, CHTF8, TOGARAM1,
PKN2, PIP5K1A, KLF11, SNX1, TBC1D20, LINC00471, AEN, TSC2, NDUFB9, PPA1, TMEM60, RSPRY1, CHSY1, ESRP2, B3GNT3, SLC7A2, TBCEL, ZNF789, SNHG1, TEN1-CDK3, VPS37C, MTM1, SLC16A5, MYL6B, GPAT4,
COPZ1, MPV17, DENR, MIR3120, SELENOS, GIT2, SSBP1, SMPDL3B, ZNF140, RPL37, AP1S2, GALNT11, NT5DC3, ZC3H11A, GTF2H3, XPOT, PNPO, PPOX, LETM1, UBAP2L, DPP7, SUMO3, ATP6V0E2, PTPN1, TNFRSF21,
MAP2K1, FAM50A, ATXN3, EMD, PEX1, MIR663A, ACTN1, ANKRD31, LUC7L3, HCFC2, GNPTG, MIR4522, TMED7-TICAM2, VPS4B, FBXO31, MTCH1, HOXD9, IL34, SCGB1D2, PDP2, OTUD3, SNRPC, ZSWIM7, UTP15, KIAA1143,
PRR15, WDR59, MARVELD2, ATPAF2, CALCOCO1, ZNF81, RGL1, MLX, NUP107, IRF9, CLK4, SLC35A4, TFAM, TLE3, NUTF2, CASP8, TBC1D15, KIDINS220, AVPI1, RABGAP1, KAT5, CHM, MAN1B1, POC1A, HOGA1,
TXNDC16, NDUFA9, TELO2, HMGXB3, ARL2-SNX15, INPP5B, MRPL20, ZNF276, LNX1, CR2, CD46, PRC1, CLSTN3, AUP1, EIF3A, QSOX2, DUSP23, FDFT1, FIS1, MAGEA12, LTBR, EIF1B, ITFG1, RPL29, TMEM147,
MIEF2, USP20, EEF2K, ATIC, NELFA, PFKFB2, SLC31A1, UHRF2, RAD51D, DSTYK, PCYT1A, CYB561, TMEM185B, TIGD1, LAMP1, ARF4, MAFG, GATA5, GYG1, RANGRF, TIAL1, OSGEP, EIF3D, KDM1A, UTP11,
MCOLN3, SMYD4, TIMM10, C2CD5, PES1, TCEAL9, PTPN23, MIR484, EIF2B3, MDN1, CD164, CHCHD1, IRS2, HNRNPD, SNX8, ZNF527, THAP7-AS1, ZNHIT6, DNAJC10, JPX, TMEM108, POC1B-GALNT4, ALDOC, MTHFD2L, ACOX1,
UCKL1, USP14, DTWD2, GAPVD1, ZNF607, PHC3, NELFB, RCBTB1, CLTA, USP4, TSNARE1, TMED10, BLNK, MTX3, SLC60A2, ZNF331, SF3B1, XYLB, RAD50, TSR2, DNAJC25, CALM1, ZNF775, OSGIN1, SPAG4,
RUFY1, RPL27, CCNB1, PACRGL, TRIM37, SWI5, POLR1C, SAMM50, ATF2, RAB30, NUF2, TCEAL2, DUSP6, FHIT, ZNF551, PRDX4, EIF4A1, STX18-AS1, EXOSC5, HOXA11-AS, ATXN2, PAFAH1B3, CCNC, OSBPL8, ZMYND8,
UNC79, NOS3, AKAP10, SLC25A5, WWP2, SMCR8, TYW5, CHMP4C, GUSBP11, GGA2, POLR3C, RCCD1, ANAPC1, CDK5RAP1, CCAR1, ATAD3B, GXYLT1, FADD, AGPAT4, CREBL2, PPFIBP2, SETDB1, ELOVL5, FLAD1, CAPN10,
LINC00111, RNF166, FER1L6-AS1, MIMS1, METTL1, DDX21, IDUA, RBBP6, MIR3196, CFL1, CDC16, SNX3, LINC00494, FARSA, PLEKHF2, MRPS16, RHEBL1, ESCO2, RSAD1, IPPK, CAHM, CBX8, DNAAF1, ZNF749, RAD52,
ARFRP1, ANKRD36BP2, TM9SF4, RRP9, MCRIP1, HMOX2, MRPS31, CTCF, UTP25, HEXB, ARL3, STX16-NPEPL1, THUMPD2, UTP14A, ELP2, ZNF513, UBE3D, CDKN2B, DVL2, HSF2BP, TSC22D4, TTC3, CTDSP2, MTDH, RIPK2,
PLEKHG6, PIP4K2C, RC3H2, RRP15, PRMT9, HNRNPH3, WDR31, HPS4, OPRD1, ATP6V1H, JUNB, CFAP251, METTL13, ZNF391, FASN, AGTRAP, FBXL5, DHODH, NAA40, NKX3-1, CBX1, CDKN1B, POLDIP2, RAB4A, SRRD,
IFI30, ULK4, COG5, MLPH, PNPLA7, PIM2, PHF20, MRM1, CDH15, CLTC, LRRC58, TMEM186, SLC25A40, TBC1D8, ARHGAP45, CHDH, ERLIN1, RPS21, RPL24, DDIT3, MFSD1, ZBTB26, HNRNPUL1, ISOC2, DHDDS,
DEF8, ICA1, RPS14, KLF3, ZNF133, ADO, FAM174B, MAPRE2, DCAF4, ALX1, ADAM22, CCAR2, DPY19L2P4, FZD1, NOP10, KLF12, U2SURP, HACL2, RPS20, CC2D1B, LDHA, TOR3A, ACTN2, TRIP6, NDUFAF4,
FDX2, KCTD5, TBCCD1, WDR18, BIVM, NOM1, LTN1, ENOSF1, SEC23IP, FBXO10, HAGH, NFXL1, CCDC61, IFT56, BFAR, HOXD13, RAB39A, ALG10B, EARS2, LATS2, RIDA, PURA, MRPL2, SLC25A51, IRS4,
INF2, THAP6, NDUFA7, APIP, SEC23A, STX10, EEF2, PLEKHA6, ATP6AP1, GATB, AURKAIP1, SEPSECS, BBS9, POGLUT2, ZSCAN30, BPNT1, NEURL2, U2AF1, PSMC3, CENPU, ZHX2, ISY1, CENPE, DDX18, HLF,
RPA1, FKBP4, TCEANC, NAPA, HSPE1-MOB4, CCDC57, KLF6, IMPACT, PET117, CEP63, VTRNA1-2, NUAK2, NPTN, SCPEP1, RPP30, ATP7A, HEATR1, ERLIN2, SMYD5, KDM6A, CYB5D1, ZBTB46, AATF, B3GALT6, MTERF3,
RHOBTB3, NPY1R, ANKRD40, VPS13C, AKAP8, HDAC5, NKAP, MRPL1, TMEM232, DNAJC8, ETV1, VPS35, MRPS15, INTS6L, CCDC163, TTLL4, COA4, ATF4, ALCAM, ZNF844, NR1D2, PEX14, DCK, CLCN6, DCP1A,
PGAP2, GEMIN5, MIR320A, RNF128, SLC25A19, TTLL1, BCAS2, MILIP, PANK3, HIF1A, POP1, UTP4, YIPF6, ORAI2, CDKN2B-AS1, BEX3, ADAM10, IVNS1ABP, PIGP, RPF2, ZNF26, SPCS2, FANCC, MIGA1, HMGCL,
CCDC124, WDR89, CPSF1, TPP2, PPAN, FNIP1, SMIM26, EIF3F, MTERF4, CAMK1D, CUL4A, ARMCX3, PRR13, NOXA1, BTG1, MFHAS1, XRCC3, URGCP, GMNN, ZNF621, FKBP2, NFATC2IP, SNRPE, WDPCP, FTL,
ACY1, GADD45G, RPL18, DNLZ, THRAP3, TGFB2, ATP6V0E1, NUDCD3, CNST, DCP1B, PCYOX1L, VPS41, ATP5MC1, HLA-E, EIF4EBP3, NEK10, RNF6, PRMT3, LAMTOR1, TASP1, ZNF526, OSTM1, TRAPPC2L, ZNF367, ARRDC2,
KYAT1, HNRNPUL2, TGFBRAP1, GNL2, ZCCHC8, GPR176, MRPL3, THSD1P1, ZBTB2, TMED1, BATF2, TLL2, CBS, ABCF2, TRAPPC3, FAM13A, MIR564, SEPHS2, OTUD7B, ENPP5, HS1BP3, MCM2, PPIL4, SETD6, MRPL39,
SLC39A3, MAPK3, GTF3C6, SLC41A1, ATP6V1D, MVB12A, TUBGCP3, CCNB2, ARHGEF19, HPSE, EIF5, SOHLH1, RAB29, LGALS8-AS1, LAMTOR2, KYAT3, MTR, QTRT1, KLHL30, NCAPH, IPO7, ST7, AGA, MAFB, MIR214,
EXOSC1, FOXRED1, DIRAS2, GRN, RABEP1, CNTLN, CHEK2, CGN, FNDC3B, SPATA4, BLOC1S3, EXD3, CEP162, BOD1, ADRA2A, SPOCD1, NRBF2, FGGY, SLC68A1, COG8, PSMD4, SLC9A5, PAFAH2, SGO1, NPLOC4,
ZBTB49, AP1M2, PHF7, DIMT1, JRK, MIR4757, ULK3, MARS1, SLC39A13, GHDC, PUM1, UNK, DRC3, MCCC1, TMUB1, ATAD2, RPF1, ZNRF2, PIERCE2, EIF4EBP1, PPP1R12B, RNF138, KLHDC4, ANK2, MDH1,
ZFYVE26, LEMD3, GPR180, CDH1, ZFAND3, DUSP4, POLR3E, EBP, FIG4, GTF3A, SLC25A46, E2F1, REPIN1, PRPSAP1, ATG4C, DDIT4, ADAR, USP36, CLN3, ZMAT3, FBF1, SKAP2, RRP1, ZC3H6, AKR1A1,
MMACHC, CHIC1, MMAA, RMRP, DNAJC11, DUS1L, CNIH4, TEN1, TRIM25, WDR77, SSR3, ENO1-AS1, SLC11A2, SACK1G, DENND6A, HIGD2A, ISY1-RAB43, GNB2, ASXL1, GALNS, MRPL44, BAX, PRR14L, RCHY1, TULP3,
GUF1, SNAPC5, WARS1, ZNF569, MGAT2, TRA2A, SETMAR, EXOC1, ZNF799, CROCC, WDR24, PUSL1, LIN54, NRAS, MIB2, CORO7-PAM16, SAP30, SLC37A3, CDK4, GPR160, DSTN, POLI, TTLL9, ATP6V0B, RBPJ,
SIL1, CHCHD3, ENOX2, SLC15A4, GEM, LSM1, CHAMP1, ABCA17P, KIF15, APLN, RPL14, ZNF408, YIPF3, CD2BP2, JMY, ARL5B, UBAP2, ADNP2, URB2, AZIN1, RAB3GAP2, ARHGAP1, CDK5RAP3, PIAS2, NOL10,
CMTR2, ALDH3A2, REXO2, INTS6, ZNF2, TIMELESS, TDRD3, ORAI1, GOPC, PHB2, DNAJC2, CCDC9, MIR3178, SPPL3, YWHAB, PBXIP1, CNOT4, ZC2HC1C, ASPH, RPGRIP1L, WSB1, SLC35D4, DEPDC7, CHIC2, PRICKLE3,
GLYR1, SLC26A11, LAD1, DTX3, LBX2, HOXA4, TMEFF2, MAST3, AMDHD1, DUT, ATP5PB, WDR19, FLT3, MIR1292, FEM1C, BAZ1B, TOR1AIP2, AARS1, VEGFB, SGTA, SNX5, TMEM144, SRP54, COMMD9, ADARB2-AS1,
RSPH3, DFFB, RRP1B, BEX1, MYO19, HOXC13, ANKS3, ANXA7, ZFYVE1, TRPV3, COQ4, MED28, OCEL1, EMC2, TNPO2, SMARCD2, DEPDC1, SSR1, MITF, RGS5, TBCD, IER5, TMEM184A, HOXB6, XPO7,
PSMD9, ATXN1L, ZSWIM8, EGLN2, COMMD5, NCBP1, NOL7, POGLUT1, TTC1, GOLGA2, VPS50, SLC38A7, UBFD1, CPNE3, UQCRFS1, KCTD11, TEX10, DPY19L3, TBC1D13, HPD, MCOLN1, TRAPPC2B, RPL23, ADCK1, PDP1,
UTP18, VPS11, CBR1, SORL1, RAB11FIP1, KHK, ST13, PSMD11, EMG1, ZNF221, MIR4470, RBM15B, MRTO4, WBP2NL, TNKS2, VPS53, MBTPS2, KPNA2, ELK1, DTNA, ZNF846, VGF, DTWD1, NOC3L, SFXN2,
UBAC1, ABCB8, MAPK6, ATG5, GCAT, SPHK2, SLC12A8, ATG14, GTF2H1, SLC66A1, VEZT, OPA1, AQR, ARHGDIA, NRDC, IPO4, MAPK1IP1L, OPTN, ETFA, HELQ, DBF4, RAB24, GCN1, GTF2B, ACSL3,
KCNH4, TCEAL4, USO1, CCDC126, MNAT1, ALDH3B1, BEX4, DOLK, MPND, UBE2D4, SEPTIN2, ATF6B, PLEKHH3, H2AZ2, CCDC167, EXOSC4, TBC1D12, UBXN8, ARMC10, EIF1AD, CIAO3, TRIP4, PDCD1, EXOC4, GPR137B,
DNA2, SSBP2, NAP1L5, AP5M1, SLC39A14, NRF1, UQCRQ, RAD9A, ZNF785, AFF4, MEGF9, GMPPB, NCKAP1, SIRT2, RNASEK, HNRNPUL2-BSCL2, RNF34, PSME3, ORMDL1, KAT7, LUC7L2, CD320, ARF6, RPUSD4, SNHG8,
RPL10, GPX1, NME1-NME2, TNS4, PXMP4, COX7A2L, ITPA, AKR7A2, S100PBP, RAP1GAP, PSMB3, ANLN, FLVCR2, DNASE1L1, FTCDNL1, REXO4, ATP6V1B2, POLR2H, AP1G1, INSIG1, TMEM97, INO80B, YTHDF1, PRAF2, HERC5,
S100A6, TBK1, TRMT10B, THAP7, HSPA9, PDK3, COMMD1, KCTD10, BMS1, CUTA, N4BP2L1, XRRA1, SEC24A, WASHC2A, PKN1, WASHC2EP, WASHC2C, TMEM100, ISG20, APTX, USP2, EMC9, EXOC5, HNRNPH2, ZNF195,
MC1R, USP30, CLCN5, VIPR1, ZNF783, ENC1, NAA15, GMPPA, THUMPD3, ANKRA2, CAMLG, PUS1, STAT2, STX6, ALDH18A1, USP6NL, PNMA8A, ZNF324, DDX51, ARSK, TXLNG, LAMTOR3, CRB3, BAG4, FNIP2,
PSMC4, CARMN, TNFSF9, MTHFR, SIRAL1, SRPRA, SNORD104, RMDN3, ANTKMT, CISD1, LRRC41, DPH2, VKORC1, PFAS, MCCC2, ZNF10, MYBBP1A, PTCH1, NDUFAF1, WDR25, ZBTB40, NEMP1, SCLY, DNAAF19, RNFT2,
RNF168, POLR1E, XBP1, WASHC5, TAF6L, IFT38, RPAP3, UTP20, SLC35A3, GPS2, GPSM2, ETNK1, RAF1, FANK1, B3GNT9, ZFP3, ASPSCR1, PEPD, LCP1, MARCHF8, TM7SF3, COA7, BIRC2, TRUB2, MRPL27,
TAF8, ATP6V1G1, INTS9, UNC50, PNO1, ALG10, TRIM44, CAND1, TUBA1C, KRR1, TTC33, ATL3, PDE6B, TMEM17, APEX1, RELB, TFB2M, KLHL22

Experiment (factor, cell type, genome): USF1 ECC1 HG19
